Organism: Drosophila melanogaster
Source: Gene Ontology annotations
Aspect: biological process
Evidence codes: IBA biological aspect of ancestor; IDA direct assay; IEA electronic annotation

Genes annotated directly (3):
- Dif (Dorsal-related immunity factor): involved in, IDA PMID:7479760; IBA; IEA
- Rel (Relish): involved in, IBA
- dl (dorsal): involved in, IDA PMID:7479760; IBA; IEA

GO term: canonical NF-kappaB signal transduction
An intracellular signaling cassette characterized by the I-kappaB-kinase (IKK)-dependent activation of NF-kappaB, also known as the canonical NF-kappaB signaling cascade. The cascade begins with activation of a trimeric IKK complex (consisting of catalytic kinase subunits IKKalpha and/or IKKbeta, and the regulatory scaffold protein NEMO) and ends with the regulation of transcription of target genes by NF-kappaB. In a resting state, NF-kappaB dimers are bound to I-kappaB proteins, sequestering NF-kappaB in the cytoplasm. Phosphorylation of I-kappaB targets I-kappaB for ubiquitination and proteasomal degradation, thus releasing the NF-kappaB dimers, which can translocate to the nucleus to bind DNA and regulate transcription. The canonical NF-kappaB pathway is mainly stimulated by proinflammatory cytokines such as IL-1beta, tumor necrosis factor (TNF)-alpha, antigen ligands, and toll-like receptors (TLRs).
Identifier: GO:0007249
Synonyms: canonical NF-kappaB signaling cascade; I-kappaB kinase/NF-kappaB cascade; I-kappaB kinase/NF-kappaB signal transduction; I-kappaB kinase/NF-kappaB signaling
Parent terms: is a intracellular signaling cassette
